Organism: Mus musculus
Source: Gene Ontology annotations
Aspect: molecular function
Evidence codes: IEA electronic annotation; ISO sequence orthology

Genes annotated directly (1):
- Ip6k3 (inositol hexaphosphate kinase 3): enables, ISO; IEA

GO term: inositol hexakisphosphate 6-kinase activity
Catalysis of the reaction: ATP + 1D-myo-inositol hexakisphosphate = ADP + 6-diphospho-1D-myo-inositol (1,2,3,4,5)pentakisphosphate.
Identifier: GO:0000831
Parent terms: is a inositol hexakisphosphate kinase activity
